heart (part 4 of 4)
Rattus norvegicus, TISSUES (Jensen lab), experiments channel; confidence from 1 to 5

1: A hollow muscular organ of vertebrate animals that by its rhythmic contraction acts as a force pump maintaining the circulation of the blood. 2: A structure in an invertebrate animal functionally analogous to the vertebrate heart.

Identifier: BTO:0000562
Parent terms: part of cardiovascular system
Child terms with annotated genes: heart ventricle (7103); atrium (7155); endothelial cell (2848)
Aspect: BrendaTissueOBO
Further genes annotated only to more specific terms: 905

Genes annotated directly: confidence 0, Array | confidence 1, BodyMap; MIT, continued:
- Vps39 (VPS39 subunit of HOPS complex)
- Cbx5 (chromobox 5)
- Arnt (aryl hydrocarbon receptor nuclear translocator)
- Ackr3 (atypical chemokine receptor 3)
- Creg1 (cellular repressor of E1A-stimulated genes 1)
- Arl2 (ARF like GTPase 2)
- Lyve1 (lymphatic vessel endothelial hyaluronan receptor 1)
- Zhx2 (zinc fingers and homeoboxes 2)
- Crppa (CDP-L-ribitol pyrophosphorylase A)
- Psip1 (PC4 and SRSF1 interacting protein 1)

Genes annotated directly: confidence 1, Array; BodyMap | confidence 2, MIT (23):
Asph Cdk16 Cops7a Dbp Dgkz Gnb3 Gstk1 Hmga1 Kcnj11 Kcnk3 Mpst Mrps14 Nkx2-5 Pcyt2 Pla2g2a Prkab1 Ptgr1 Serping1 St3gal5 Stk25 Stx4 Syngr2 Zftraf1

Genes annotated directly: confidence 3, Array; BodyMap; 1 more (47):
Actc1, Actn2, Ankrd1, Atp2a2, Atp5f1a, Atp5f1b, Atp5f1e, Atp5mc1, Atp5pd, Atp5po, Ckm, Clu, Cox4i1, Cox5a, Cox5b, Cox6a2, Cox8b, Coxfa4, Crip2, Cryab, Cyc1, Fabp3, Fhl2, Gapdh, Gpx1,
Hba-a2, Idh2, Ldhb, Mdh1, Mdh2, mt-Nd5, Myh6, Myh7, Myl2, Myl3, Ndrg2, Ndufa6, Ndufb8, Ndufb9, Ndufv2, Nme2, Pln, Slc25a3, Slc25a4, Tnni3, Tpm1, Uqcrfs1

Genes annotated directly: confidence 1, MIT (186):
Zscan25, Snu13-ps5, Entrep3, Misp3, Zfp385a, Tma7b, M0R5J4_RAT, D3ZRI8_RAT, RT1-N2, Brms1l, Taf9, Alx3, Slc16a2, ENSRNOP00000041638, Nova2, Mansc1, B3gnt8, Msto1, Kctd17, Pycr1, LOC100365839, Lrrc3, Tm7sf2, Chchd4-ps1, Sap18-ps1,
Snrpgl1, Armcx6, Rps27l3, Thoc6, Adgrv1, Sema6c, Atxn7l2, Nt5dc2, Cbr1l2, D4A1Z2_RAT, F1M937_RAT, Nrxn2, Ninj2, rCG_34378, Pcgf2, Lcn2, Ccdc107, Cd36l1, D4AAY6_RAT, D4A269_RAT, Preb, Slc33a2, Rps12l1, A0A0G2KB28_RAT, Foxp4,
Acot8, Trem2, Rorc, Cdk1, D3ZZ95_RAT, A0A096MJJ0_RAT, Glmp, Gprc5d, Lgals5, Zdhhc12, Epop, Lim2, Krt2, Prrt1, D3ZS61_RAT, Rfx2, Rps8-ps17, Mpp3, M0R660_RAT, M0R665_RAT, F1LYQ0_RAT, Irx1, Rpl36l2, Sap25, Grik5,
Tbxa2r, Moap1, Nol12, LOC100909797, Wipf2, Acd, Nudt16l1, Chrna1, D3ZTT9_RAT, Mrpl1, Gipc3, Cldn5, Rpl23a-ps20, Sp2, Tmsb10-ps6, Spc24, Nlgn2, Alkbh4, Paqr4, Tpsb2, Nhsl3, Snai1, Kifc1, Proser1, RT1-T24-1,
Cox11, D3ZHP8_RAT, Diras3, Msc, Crhr2, Gimap1, Ifit1, Gpsm3, RT1-CE1, Dnajb3, Scgb1c1, Zfp580, D4A1Q0_RAT, Bicra, Neu2, M0R866_RAT, Morn4, Nop2, Apobr, Rprml, F1M6G3_RAT, Setd1b, D4AAL7_RAT, Cfap20dc, Pabpc4-ps1,
Wnt5b, Ighm, Creb3l1, Xkr8, LOC100359916, D3ZU87_RAT, Ndufb4l4, Tafa5, Popdc3, Map3k6, Rnf11, Elobl7, Tead2, Bcl11a, Iglc1, Hpn, Atp1b2, Gng5-ps3, Slc52a3, Inka1, Colec11, Sema6b, Gp1bb, Meis3, Ccdc61,
Ndufv3-ps1, Rps4x, Zfp628, Tfap4, Osbpl10, Ube2c, Ntng2, Adh1c, Atat1, Prrg2, F1LZC5_RAT, Nes, Lrrc46, Cdk18, Sapcd2, Ccdc92, A0A0H2UHJ3_RAT, Kcnn1, Ebp, Gprc5c, Klk10, Rps19l4, Ndufa3-ps3, H1f10, Zfp579,
Aloxe3, Rnd2, Hist2h2aa2, Brpf3, D3ZN79_RAT, Tcf7l1, Egr1, C8h3orf18, D3Z908_RAT, Zbtb12, Prelid1

Genes annotated directly: confidence 0, BodyMap | confidence 2, MIT (5):
- Snrpd3 (small nuclear ribonucleoprotein D3 polypeptide)
- Agpat1 (1-acylglycerol-3-phosphate O-acyltransferase 1)
- Ramp2 (receptor activity modifying protein 2)
- Anp32b (acidic nuclear phosphoprotein 32 family member B)
- C20h6orf136 (similar to human chromosome 6 open reading frame 136)

Genes annotated directly: confidence 2, Array; MIT | confidence 1, BodyMap (24):
Cdc37, Ctdsp1, Gadd45a, Gsto1, Higd2a, Hsd17b10, Hsd17b8, Jup, Map1lc3b, Mrpl38, Plekho1, Pmpca, Ppa2, Ppif, Rab11b, Rab28, Rab3b, Rbpms, S100a1, Sirt2, Snrnp70, Taf10, Unc119, Vegfb

Genes annotated directly: confidence 1, BodyMap | confidence 2, MIT (183):
Fastk, Nop10, Pin1, Arf5, Myl12b, Col1a1, Coq7, Actr1b, Chmp4b, Clk2, Ccnd3, Hcn2, Tpm2, Mrpl4, Dhrs11, Nit2, Timm13, Flot1, Snrpb, Nherf2, Q6TXE7_RAT, Ilk, C1qbp, Ddah2, Bri3,
Bola3, Phospho1, Yif1a, Htra3, S100a11, Ubac1, Rpl28, Spag7, Atp6v0e1, Mrpl41, Bag6, Timm8b, Ddost, Psmc3, Oxa1l, Tm2d2, Dhdds, Ypel3, Ube2r2, Eif4ebp1, Clpp, Nop53, Ddx39b, Cct7, Map2k2,
Map7d1, Get3, Cd99, Ap2s1, Gnas-2, C19h1orf198, Nucleolin, Mrps18b, Dnajb2, Coa3, Grina, Mrpl57, Ptov1, Rbms2, Sh3bgrl3, Rbm38, Ppp1r14b, Tmem134, Habp4, Naca, Cygb, Bag3, Hnrnpa1, Pabpc1, Sdhaf3,
Fbxo6, Rsrp1, Hrc, RT1-A, Pnkd, Dnajc7, Mea1, R3hdm4, Fkbp2, Pigp, Wipi1, Cisd3, Hnrnpl, Nr1d1, Psmd3, Rabac1, Csnk2b, Stub1, Atp6v0c, Rhoc, Timm50, Pfdn6, Scand1, Psmd7, Gadd45gip1,
Snf8, Ccl21, Use1, Dnlz, Prpf19, Wbp2, Mrps34, Fus, Rnf10, Rnasek, Nsa2, Il11ra1, Grn, Cyb5r3, Rhob, Mrps21, Synpo2l, Fam89b, Coro6, Ly6e, Cuta, Bud31, Lonp1, Pcbp2, Gnb2,
Snta1, Napa, Ftl1, C7h8orf82, Ccnl2, Ctdnep1, Fblim1, Clic5, Mrps28, Me3, Btf3, Id1, R3hdm2, Npepl1, Actg1, Atox1, Tmem147, Mrpl37, Ifitm3, Mknk2, Hopx, Rac1, Aamp, Commd1, Chmp4bl1,
Jund, Ube2s, Atf5, Endog, Atp6v0d1, Mrps24, Dusp1, Cops6, Srp14, Abcf1, Epn1, Efnb3, Ciao2b, Rpl36, Sf3b5, Emc10, Dad1, Fabp5, Acsf2, Pdap1, Ecm1, Lynx1, Rnpepl1, Pitpna, Trmt112,
Pdia3, Arpc2, Rnf187, Rpl31, Naa38, Clta, Kiaa1191, Mid1ip1

Genes annotated directly: confidence 2, MIT (5):
- ENSRNOP00000048883
- Lamtor4 (late endosomal/lysosomal adaptor, MAPK and MTOR activator 4)
- Rpl10a (ribosomal protein L10A)
- Rpl23a (ribosomal protein L23A)
- Vps25 (vacuolar protein sorting 25 homolog)

Genes annotated directly: confidence 2, BodyMap; MIT (491):
Acot13, Acss1, Actr1a, Adcy5, Adipor1, Adss1, Ahsa1, Akr1a1, Akt1, Aldh6a1, Alkbh3, Anapc13, Anapc5, Ankh, Anxa11, Anxa2, Anxa5, Anxa6, Ap2m1, Aplp2, Apobec2, Apol9a, Apoo, App, Aprt,
Arhgdia, Arl2bp, Arl6ip5, Arpc1b, Arpc4, Art3, Atf4, Atp5mk-ps2, Atp5mpl, Atp6v0b, Atp6v1e1, Atp6v1f, Atp6v1g1, Bag1, Banf1, Bcam, Bckdk, Bloc1s1, Brk1, Btbd1, Bzw2, C1r, C20h6orf89, Ca14, Calm1,
Calm2, Calm3, Calr, Calu, Capzb, Cavin1, Cavin2, Cavin3, Cavin4, Ccdc80, Cct3, Cct4, Cct5, Cd34, Cd63, Cd81, Cdc42, Cdk2ap1, Cfl1, Chchd3, Chmp3, Cisd1, Clic4, Cmbl, Cmya5,
Coa5, Col4a1, Col4a2, Col6a1, Col6a2, Commd3, Cope, Cops9, Coq10a, Coq8a, Cox17, Cox20, Cox7a2l, Cpe, Crat, Crip1, Csrp1, Cstb, Ctbp1, Ctnna1, Ctsa, Ctsb, Ctsl, Cystm1, Dazap2,
Dctn2, Dctn6, Ddx17, Dele1, Depp1, Dhrs4, Dld, Dmpk, Dnajc15, Doc2g, Dpt, Dynll1, Dynll2, E2f6, Eci2, Ecsit, Edf1, Eef1b2, Eef1g, Egln1, Ehd1, Ehd2, Eid1, Eif1, Eif2s2,
Eif3c, Eif3f, Eif3g, Eif3j, Eif3k, Eif3l, Eif3m, Eif4a1, Eif4b, Eif4g2, Eif4h, Eif5a, Elob, Eng, Eno1, Epas1, Etfb, F1LWK7_RAT, Fau, Fem1a, Fh, Fhl1, Fhod3, Fitm2, Fkbp1a,
Fndc5, Fsd2, Gabarap, Gas6, Gcdh, Gdi2, Glo1, Glrx3, Glrx5, Gmps, Gnai2, Gpi, Gpsm1, Grsf1, Gstp1, Gys1, H3f3a, H3f3b, Hcfc1r1, Hdlbp, Herpud1, Hhatl, Hint2, Hjv, Hnrnpa2b1,
Hnrnph1, Hnrnpk, Hnrnpu, Hsbp1, Hsdl2, Hsp90b1, Hspa8, Hspb1, Hspb3, Hspb8, Hypk, Id3, Idh3a, Ifi27, Ifitm2, Igfbp7, Ilrun, Immt, Inpp5a, Isca1, Iscu, Itgb1, Itgb1bp2, Itm2c, Kank2,
Kars1, Kcmf1, Kdelr1, Kif1c, Kif5b, Klhl31, Kpna2, Lamc1, Lamp1, Lamtor1, Lamtor2, Lgals1, Lgmn, Lims2, Lmcd1, Lmna, LOC100359951-2, Lrrc39, Lrrc4b, Ltap1, Ltbp4, Macrod1, Maf1, Manf, Map4,
Marchf2, Mccc2, Mcee, Mcrip2, Mfge8, Mfn1, Mgrn1, Micos10, Mlf1, Mlf2, Mlip, Mlycd, Mmp2, Morf4l2, Mrpl12, Mrpl15, Mrpl16, Mrpl17, Mrpl18, Mrpl20, Mrpl23, Mrpl27, Mrpl28, Mrpl33, Mrpl34,
Mrpl42, Mrpl54, Mrps16, Mrps23, Mrps25, Mrps7, Mrps9, Mtch1, Mtfr1l, Mtus1, Mtx2, Myl9, Myo1c, Ncf1, Ndufa10, Ndufa12, Ndufa2, Ndufab1, Ndufaf8, Ndufs5, Ndufv3, Nedd8, Nfe2l1, Nisch, Nmt1,
Npc2, Npm1, Nrap, Nucb1, Nudt8, Ociad1, Optn, Ost4, P4hb, Pabpc4, Pacsin3, Paip2, Pam16, Parm1, Pbxip1, Pccb, Pde4dip, Pdia6, Pdk1, Pdlim1, Pdlim5, Perm1, Pfdn1, Pfdn5, Pfn1,
Pgam1, Pgm1, Phpt1, Pkig, Pkm, Plekhb2, Poldip2, Polr2e, Ppa1, Ppfibp1, Ppib, Ppp1ca, Ppp1r3c, Ppp2r1a, Prdx1, Prdx5, Prdx6, Prnp, Psenen, Psma2, Psmb1, Psmb2, Psmb4, Psmb5, Psmb7,
Psmc4, Psmd2, Ptgr2, Ptma, Ptp4a2, Ptp4a3, Pttg1ip, Puf60, Rab1a, Rab2a, Rab7a, Raly, Ran, Rangrf, Rassf3, Rbbp7, Rcan1, Rcan2, Reep5, Retsat, Rhoa, Rilpl1, Rn5s, Romo1, Rpl11,
Rpl12, Rpl13, Rpl14, Rpl15, Rpl17-2, Rpl18, Rpl18a, Rpl21, Rpl22, Rpl26, Rpl27, Rpl27a, Rpl29, Rpl3, Rpl30, Rpl32, Rpl34, Rpl36a, Rpl36al-2, Rpl37a-ps1, Rpl37l1, Rpl39, Rpl5, Rpl6, Rpl7,
Rpl9, Rplp2l2, Rpn1, Rps10, Rps12, Rps13, Rps15, Rps15a, Rps16, Rps17, Rps18, Rps2, Rps21-2, Rps23, Rps24, Rps25, Rps28, Rps3a, Rps4x-2, Rps5, Rps7, Rpsa, RT1-CE16, Rtn4, Rtraf,
S100a10, S100a6, Samm50, Scn5a, Sdf4, Sec61g, Serbp1, Serinc3, Serpinh1, Sgca, Sgcb, Sgcg, Sh3glb1, Sirt5, Skp1, Slc25a12, Slc25a39, Smdt1, Smim7, Smpd1, Smyd1, Smyd2, Spop, Srl, Srsf2,
Ss18l2, Stoml2, Sucla2, Suclg2, Sumo2, Swi5, Tagln2, Taldo1, Tbca, Tgm2, Timm10, Timm23, Timm44, Timp2, Tmed10, Tmed2, Tmem109, Tmem14c, Tmem182, Tmem242, Tmem256, Tmem38a, Tmem59, Tmsb10, Tnni3k,
Tomm20, Tomm22, Tomm6, Tomm7, Tp53inp2, Tpm4, Trak1, Trdn, Trim72, Tsc22d1, Tspan3, Tuba8, Tubb4b, Twf2, Txn1, Txn2, Txnl1, Uba1, Ube2d3, Ube2m, Ubl5, Ubxn1, Ugp2, Unc45b, Uqcc1,
Uqcr10, Uqcrb, Uqcrq, Usp13, Vapa, Vcp, Vim, Vps28, Wdr1, Wdr83os, Wsb2, Ybx1, Ybx3, Ywhae, Ywhag, Ywhaz

Genes annotated directly: confidence 3, Array; BodyMap | confidence 2, MIT (30):
Uqcrc2, Ech1, Hadhb, Nppa, Bsg, Tesc, Mpc1, Hadha, Pam, Cd74, Acaa2, Ndufc2, Oaz1, Lpl, Ndufa5, Psap, Etfa, B2m, Ndufb3, Dcn, Pygm, Cnbp, Sod1, Map1lc3a, Ndufb5,
Nnt, Cst3, Acsl1, Got2, Sdha

Genes annotated directly: confidence 0, Array | confidence 2, BodyMap; MIT (10):
- Akt2 (AKT serine/threonine kinase 2)
- Chchd1 (coiled-coil-helix-coiled-coil-helix domain containing 1)
- Fgf1 (fibroblast growth factor 1)
- Gja1 (gap junction protein, alpha 1)
- Gna12 (G protein subunit alpha 12)
- Hint1 (histidine triad nucleotide binding protein 1)
- Laptm4a (lysosomal protein transmembrane 4 alpha)
- Pacsin2 (protein kinase C and casein kinase substrate in neurons 2)
- Ptpn11 (protein tyrosine phosphatase, non-receptor type 11)
- Urod (uroporphyrinogen decarboxylase)

Genes annotated directly: confidence 0, Array (255):
Cckar Pgr Dspp Tnr Wdpcp Fgb Cyp2c11 Madcam1 Pitx2 Ccl20 Teddm1a Tmigd3 Scg2 Gabra5 Cyp2c6 Hbg1 Chrm4 Cps1 Gzmbl2 Ppp3cb Capn8 Faah Chrm5 Cckbr Cntn4
Semg1 Gabra1 Camk2b Myh9 Ppp2r2c Nos1 Slc6a3 Kcnj4 Cd5 Padi2 Muc2 Rab3c Cacna1s Asmt Chrna4 P22k15 Hbe2 Foxa3 Atp2b3 Glra3 Pon1 L1cam Gabre Usf2 Fga
Chrm1 Pip Padi4 Ampd1 Ugt2b35 Agtr2 Maz Sst M0RCC9_RAT Reg1a Insrr Isl1 Slc17a1 Pbsn Gabra4 Gabbr2 Spock2 Calml4 Atp12a Amelx Myog Prss8 Chrnb4 Ly6c Cnga3
Scn9a Slc1a6 Adra2a Bpifa2 F1LW26_RAT Slc6a2 Nfasc Cyp24a1 Slc13a3 Grin3a Adcyap1 Triobp Scgb1d2 P2rx3 Grm1 Igll1 Kcnma1 Rnase3 Ctnnd2 Kcnq3 Hpca Cyp4b1 Slc9a2 Fshr Il3
Slc12a1 Ms4a2 Asic1 Kcnj1 Cnga1 Gabra3 Calca Syn1 Il4 Gpr15lg Atrx-2 Slit1 Cyp2g1 Rgs8 Scgb2a1 Mobp Otc Cyp2c13 Kcnj16 Vom1r97 A2m Htr2a Pak3 Sack1f Hal
Slc6a5 Slc13a2 Fabp7 Avpr2 Pax4 Asgr1 Ccl11 Gjb5 Slc30a2 Uox Cyp1a2 Htr7 C8b Prl Ggt1 Sgk2 Mybph Cldn7 Scg5 Spam1 Guca2b Slc2a2 Cuzd1 Mycn Cdh8
Vom2r53 Ghsr Mbl1 Homer2 Rnf112 Col26a1 Lipc Cgm4 Mapk8ip2 Dpys A0A0G2K8X5_RAT Cyp4f4 Dpp6 Rph3a Cpg1 Slc15a1 Kcnc1 Sult1c3 Htr4 Akr1c3l1 Nlrp6 Grm7 Met Scn1a Hnmt
Bmp7 Gabra2 Lta Serpinb3a Prodh2 Stmn4 Nell2 Prl8a7 Oprk1 Cst8 Scgb1d4 S100g Grm2 Asic2 Tacr3 Csap1 Syn2 Fut2 Fdxr Sptbn2 Slc10a2 Oprm1 Myt1l Kcnj6 Slc24a2
Cyp7a1 Cyp2b3 Dnase1 Or4c52 Gip Azgp1 Kbtbd12 Apoa4 Ptprz1 Cyp2c23 Tmt1b Kcnk1 Cyp17a1 Chdh Vom2r75 Cblif Egr4 Grpca Scaf1 Fcer1a Igfals Si Scn8a Grin2a Serpini2
Slc1a2 Acsm3 Fgfr2 Fut1 Psmd10 Ina LOC103689933 Prpmp5 Acp3 Klk1c12 Arnt2 Il10 Fkbp1b Taf9b Hpcal4 Acvr1c Abat Osbpl2 Syt4 Pzp2 Lrp2 Spp2 Slc23a3 Tulp1 Mep1a
Prl8a4 Smcp Nos2 Htr2c Tcf12

Genes annotated directly: confidence 0, Array; BodyMap; 1 more (52):
- Igsf6 (immunoglobulin superfamily, member 6)
- Prrg1 (proline rich and Gla domain 1)
- Gch1 (GTP cyclohydrolase 1)
- Cd247 (Cd247 molecule)
- Fgg (fibrinogen gamma chain)
- Adgrl3 (adhesion G protein-coupled receptor L3)
- Dlg2 (discs large MAGUK scaffold protein 2)
- Sell (selectin L)
- P2ry12 (purinergic receptor P2Y12)
- S100b (S100 calcium binding protein B)
- Ndrg3 (NDRG family member 3)
- Slc16a7 (solute carrier family 16 member 7)
- Rasgrp1 (RAS guanyl releasing protein 1)
- F1M7Z6_RAT
- Plcb1 (phospholipase C beta 1)
- Syk (spleen associated tyrosine kinase)
- Dock8 (dedicator of cytokinesis 8)
- Mmrn1 (multimerin 1)
- Opcml (opioid binding protein/cell adhesion molecule-like)
- Qtgal (queuosine-tRNA galactosyltransferase)
- Erbb3 (erb-b2 receptor tyrosine kinase 3)
- Fas (Fas cell surface death receptor)
- Ucp3 (uncoupling protein 3)
- Mal (mal, T-cell differentiation protein)
- Krt19 (keratin 19)
- Rom1 (retinal outer segment membrane protein 1)
- Slc1a1 (solute carrier family 1 member 1)
- Ptpre (protein tyrosine phosphatase, receptor type, E)
- Asb1 (ankyrin repeat and SOCS box-containing 1)
- Lck (LCK proto-oncogene, Src family tyrosine kinase)
- Adcyap1r1 (ADCYAP receptor type I)
- Ppp1r9a (protein phosphatase 1, regulatory subunit 9A)
- C4bpb (complement component 4 binding protein, beta)
- Madd (MAP-kinase activating death domain)
- Hook1 (hook microtubule-tethering protein 1)
- Mx1 (MX dynamin like GTPase 1)
- Abcc3 (ATP binding cassette subfamily C member 3)
- Hgf (hepatocyte growth factor)
- Fmod (fibromodulin)
- Aatk (apoptosis-associated tyrosine kinase)
- Slc22a1 (solute carrier family 22 member 1)
- Cpa3 (carboxypeptidase A3)
- Lepr (leptin receptor)
- Mme (membrane metallo-endopeptidase)
- Kcnj14 (potassium inwardly-rectifying channel, subfamily J, member 14)
- Ptpro (protein tyrosine phosphatase, receptor type, O)
- Hfe (homeostatic iron regulator)
- Lypd8l1 (LY6/PLAUR domain containing 8 like 1)
- Rasl11a (RAS-like family 11 member A)
- Klrb1a (killer cell lectin like receptor subfamily B member 1A)
- Il18 (interleukin 18)
- Syt11 (synaptotagmin 11)

Genes annotated directly: confidence 2, Array (24):
- Ndufa9 (NADH:ubiquinone oxidoreductase subunit A9)
- Psma7 (proteasome 20S subunit alpha 7)
- Grb14 (growth factor receptor bound protein 14)
- Capza2 (capping actin protein of muscle Z-line subunit alpha 2)
- Zfp706 (zinc finger protein 706)
- Alas1 (5'-aminolevulinate synthase 1)
- Ndufa3 (NADH:ubiquinone oxidoreductase subunit A3)
- Pfkm (phosphofructokinase, muscle)
- Csde1 (cold shock domain containing E1)
- Ldb3 (LIM domain binding 3)
- Cdc34 (cell division cycle 34, ubiquitin conjugating enzyme)
- Selenow-2
- Drd3 (dopamine receptor D3)
- Arf1 (ARF GTPase 1)
- Nptx2 (neuronal pentraxin 2)
- Zfp106 (zinc finger protein 106)
- Pcca (propionyl-CoA carboxylase subunit alpha)
- Mrps6 (mitochondrial ribosomal protein S6)
- Snrpn (small nuclear ribonucleoprotein polypeptide N)
- Huwe1 (HECT, UBA and WWE domain containing E3 ubiquitin protein ligase 1)
- Glud1 (glutamate dehydrogenase 1)
- Ube2b (ubiquitin-conjugating enzyme E2B)
- Tle5 (TLE family member 5, transcriptional modulator)
- Mtfr2 (mitochondrial fission regulator 2)

Genes annotated directly: confidence 1, Array; MIT | confidence 2, BodyMap (24):
- Stip1 (stress-induced phosphoprotein 1)
- Nfib (nuclear factor I/B)
- Trap1 (TNF receptor-associated protein 1)
- Ensa (endosulfine alpha)
- Pcmtd2 (protein-L-isoaspartate (D-aspartate) O-methyltransferase domain containing 2)
- Nr3c1-2
- Cap2 (cyclase associated actin cytoskeleton regulatory protein 2)
- Abcc9 (ATP binding cassette subfamily C member 9)
- Agtpbp1 (ATP/GTP binding carboxypeptidase 1)
- Cacna1c (calcium voltage-gated channel subunit alpha1 C)
- Hspa4 (heat shock protein family A (Hsp70) member 4)
- Dnajb9 (DnaJ heat shock protein family (Hsp40) member B9)
- Ralgapa1 (Ral GTPase activating protein catalytic subunit alpha 1)
- RT1-Da (RT1 class II, locus Da)
- Dnm1l (dynamin 1-like)
- Ubr5 (ubiquitin protein ligase E3 component n-recognin 5)
- Rxrg (retinoid X receptor gamma)
- Ctsc (cathepsin C)
- Slc25a30 (solute carrier family 25, member 30)
- Prkaa2 (protein kinase AMP-activated catalytic subunit alpha 2)
- Cdc5l (cell division cycle 5-like)
- Csnk2a1 (casein kinase 2 alpha 1)
- Gpam (glycerol-3-phosphate acyltransferase, mitochondrial)
- Ube2g1 (ubiquitin-conjugating enzyme E2G 1)

Genes annotated directly: confidence 3, Array | confidence 2, BodyMap; MIT (30):
- Ndufs4 (NADH:ubiquinone oxidoreductase subunit S4)
- Ppp1cb (protein phosphatase 1 catalytic subunit beta)
- Sem1 (SEM1 26S proteasome subunit)
- Pdhb (pyruvate dehydrogenase E1 subunit beta)
- Ndufs7 (NADH:ubiquinone oxidoreductase core subunit S7)
- Tecr (trans-2,3-enoyl-CoA reductase)
- Akr1b1 (aldo-keto reductase family 1 member B1)
- Sh3kbp1 (SH3 domain-containing kinase-binding protein 1)
- Ndufb10 (NADH:ubiquinone oxidoreductase subunit B10)
- Hspd1 (heat shock protein family D (Hsp60) member 1)
- Ndufb11 (NADH:ubiquinone oxidoreductase subunit B11)
- Fxyd1 (FXYD domain-containing ion transport regulator 1)
- Pebp1 (phosphatidylethanolamine binding protein 1)
- Suclg1 (succinate-CoA ligase GDP/ADP-forming subunit alpha)
- Ndufb6 (NADH:ubiquinone oxidoreductase subunit B6)
- Cox8a (cytochrome c oxidase subunit 8A)
- Prdx3 (peroxiredoxin 3)
- Ndufs8 (NADH:ubiquinone oxidoreductase core subunit S8)
- Micos13 (mitochondrial contact site and cristae organizing system subunit 13)
- Eci1 (enoyl-CoA delta isomerase 1)
- Cox6a1 (cytochrome c oxidase subunit 6A1)
- Spink8 (serine peptidase inhibitor, Kazal type 8)
- Ndufc1 (NADH:ubiquinone oxidoreductase subunit C1)
- Atp5pf (ATP synthase peripheral stalk subunit F6)
- Dlst (dihydrolipoamide S-succinyltransferase)
- Cpt1b (carnitine palmitoyltransferase 1B)
- Slc25a11 (solute carrier family 25 member 11)
- Oaz2 (ornithine decarboxylase antizyme 2)
- Ndufb2 (NADH:ubiquinone oxidoreductase subunit B2)
- Atp1b1 (ATPase Na+/K+ transporting subunit beta 1)

Genes annotated directly: confidence 3, BodyMap | confidence 2, MIT (51):
Actb, Akr1c8, Atp5mk, Col3a1, Coq9, Cox7a2, Cycs, D3Z874_RAT, Ddx5, Dsp, Eef1a1, Eef2, Gatd3a, Ghitm, Hadh, Hsp90ab1, Hspa5, Idh3b, Lbh, Ldha, Mpc2, Myl12a, Mylk3, Myom2, Ndufa11,
Ndufa7, Ndufb4, Ndufs2, Ndufs3, Ndufv1, Ogdh, Oxct1, Rgs5, Rpl13a, Rpl19, Rpl23, Rpl24, Rpl35, Rpl4, Rplp0, Rplp1, Rps11, Rps14, Rps3, Ryr2, Sdhc, Sdhd, Sptbn1, Ttn, Vdac2,
Vdac3

Genes annotated directly: confidence 2, Array; BodyMap; 1 more (130):
Acads, Acox1, Acta1, Aifm1, Ak1, Aldh2, Apoe, Aqp1, Aqp7, Atp1a1, Atp1a2, Atp5if1, Atp5mc2, Atp6v1d, Auh, Bckdha, Bckdhb, C19h19orf53, Cat, Cav3, Cd59b, Chmp2a, Churc1, Cidea, Ckb,
Cltb, Cluh, Cpt2, Ctsd, Ctsh, Cyb5a, Dbi, Ddt, Decr1, Dlat, Dnaja2, Dnaja4, Dnpep, Dynlrb1, Eef1a2, Egln3, Eif4a2, Eno3, Etfdh, Fam162a, Fbxw5, Fdx1, Fis1, Fkbp3, Fkbp4,
Flnc, Ghr, Ginm1, Glul, Gmpr, Got1, Gpc1, Grpel1, Gyg1, Hibadh, Hspa9, Hspb2, Isoc2b, Itga7, Ivd, Jph2, Lamb2, Maoa, Mgst3, Mmadhc, Mrpl13, Mrpl3, Nap1l4, Ndrg4, Ndufa8,
Nenf, Nexn, Nppb, Nsfl1c, Nudt4, Park7, Pcmt1, Pdha1, Pdk2, Phb2, Plaat3, Pmpcb, Polr2f, Ppp1cc, Prkaca, Psma1, Psma4, Psma5, Psma6, Psmb6, Psmc1, Psmc2, Psmc5, Psmd1, Psmd4,
Pxmp2, Pygb, Rab12, Rpl3l, Rrad, Scn1b, Scp2, Sdcbp, Slc16a1, Slc25a20, Slc25a5, Slc2a4, Sod2, Sparcl1, Sqstm1, Srsf5, Stmp1, Tango2, Tcta, Timm17a, Trim54, Trim63, Tspo, Tuba4a, Tufm,
Txnip, Ucp2, Uqcc2, Vegfa, Wfdc1

Genes annotated directly: confidence 0, Array; MIT (57):
- Aadat (aminoadipate aminotransferase)
- Arpp21 (cAMP regulated phosphoprotein 21)
- Atp4a (ATPase H+/K+ transporting subunit alpha)
- Avp (arginine vasopressin)
- Begain (brain-enriched guanylate kinase-associated)
- Bmp2 (bone morphogenetic protein 2)
- Brca1 (BRCA1, DNA repair associated)
- Camk4 (calcium/calmodulin-dependent protein kinase IV)
- Capn3 (calpain 3)
- Cd3g (CD3 gamma subunit of T-cell receptor complex)
- Cd79b (CD79b molecule)
- Cdh17 (cadherin 17)
- Chrm3 (cholinergic receptor, muscarinic 3)
- Cit (citron rho-interacting serine/threonine kinase)
- Clba1 (clathrin binding box of aftiphilin containing 1)
- Cspg5 (chondroitin sulfate proteoglycan 5)
- Cyp1a1 (cytochrome P450, family 1, subfamily a, polypeptide 1)
- Cyp26b1 (cytochrome P450, family 26, subfamily b, polypeptide 1)
- Defb1 (defensin beta 1)
- Dgkg (diacylglycerol kinase, gamma)
- Dlgap1 (DLG associated protein 1)
- Fbp2 (fructose-bisphosphatase 2)
- Galnt6 (polypeptide N-acetylgalactosaminyltransferase 6)
- Gnaz (G protein subunit alpha z)
- Gng7 (G protein subunit gamma 7)
- Gpc2 (glypican 2)
- Grik4 (glutamate ionotropic receptor kainate type subunit 4)
- Il1a (interleukin 1 alpha)
- Itpka (inositol-trisphosphate 3-kinase A)
- Kcnj15 (potassium inwardly-rectifying channel, subfamily J, member 15)
- Kcnn2 (potassium calcium-activated channel subfamily N member 2)
- Lenep (lens epithelial protein)
- Lhb (luteinizing hormone subunit beta)
- Lrp3 (LDL receptor related protein 3)
- Msx2 (msh homeobox 2)
- Ngfr (nerve growth factor receptor)
- Nppc (natriuretic peptide C)
- Nptx1 (neuronal pentraxin 1)
- Pcp4 (Purkinje cell protein 4)
- Pex11a (peroxisomal biogenesis factor 11 alpha)
- Plagl1 (PLAG1 like zinc finger 1)
- Prkcz (protein kinase C, zeta)
- Ptger3 (prostaglandin E receptor 3)
- Resp18 (regulated endocrine-specific protein 18)
- Ret (ret proto-oncogene)
- Rgn (regucalcin)
- Rims1 (regulating synaptic membrane exocytosis 1)
- Scg3 (secretogranin III)
- Scn4a (sodium voltage-gated channel alpha subunit 4)
- Sh3gl2 (SH3 domain containing GRB2 like 2, endophilin A1)
- Shank1 (SH3 and multiple ankyrin repeat domains 1)
- Slc14a1 (solute carrier family 14 member 1 (Kidd blood group))
- Sstr4 (somatostatin receptor 4)
- Tg (thyroglobulin)
- Trh (thyrotropin releasing hormone)
- Vipr1 (vasoactive intestinal peptide receptor 1)
- Wdr31 (WD repeat domain 31)

Genes annotated directly: confidence 0, Array; BodyMap | confidence 1, MIT (45):
Adcy4, Adra1d, Arhgap25, Atp1a3, Atp2a3, Bcl2, Bcl2l11, C5ar1, Ccdc88c, Cd55, Chn1, Csdc2, Cspp1, Cyp2e1, Dennd3, Dnmt1, Dpep1, Eva1a, Fgf9, Fgfbp3, Gchfr, Gfra1, Gja4, Hpd, Ifitm10,
Il1rap, Irs2, Kit, Limk1, Lrch4, Map4k1, Mt3, Nme4, Npr1, Nsf, Nudt6, Phf12, Ppp1r13l, Slc19a1, Slc4a1, Sox13, Stat5a, Tle4, Trappc14, Zfp775

Genes annotated directly: confidence 1, Array (70):
- Adcy6 (adenylate cyclase 6)
- Afp (alpha-fetoprotein)
- Ank3 (ankyrin 3)
- Apob (apolipoprotein B)
- Art2b (ADP-ribosyltransferase 2b)
- Bpifa2f (BPI fold containing family A, member 2F)
- Cacna1a (calcium voltage-gated channel subunit alpha1 A)
- Cnksr2 (connector enhancer of kinase suppressor of Ras 2)
- Cyp4a1 (cytochrome P450, family 4, subfamily a, polypeptide 1)
- Elavl4 (ELAV like RNA binding protein 4)
- ENSRNOP00000051312
- Fosl2 (FOS like 2, AP-1 transcription factor subunit)
- Gabrg2 (gamma-aminobutyric acid type A receptor subunit gamma 2)
- Git1 (GIT ArfGAP 1)
- Glra1 (glycine receptor, alpha 1)
- Gnmt (glycine N-methyltransferase)
- Gnrhr (gonadotropin releasing hormone receptor)
- Gpc3 (glypican 3)
- Gria1 (glutamate ionotropic receptor AMPA type subunit 1)
- Gria2 (glutamate ionotropic receptor AMPA type subunit 2)
- Gria4 (glutamate ionotropic receptor AMPA type subunit 4)
- Grin2c (glutamate ionotropic receptor NMDA type subunit 2C)
- Hand2 (heart and neural crest derivatives expressed 2)
- Hnf4a (hepatocyte nuclear factor 4, alpha)
- Htr3a (5-hydroxytryptamine receptor 3A)
- Igfbp2 (insulin-like growth factor binding protein 2)
- Il12b (interleukin 12B)
- Il13 (interleukin 13)
- Iqsec1 (IQ motif and Sec7 domain ArfGEF 1)
- Kcna1 (potassium voltage-gated channel subfamily A member 1)
- Kcnc2 (potassium voltage-gated channel subfamily C member 2)
- Lhcgr (luteinizing hormone/choriogonadotropin receptor)
- Lin7a (lin-7 cell polarity scaffold A)
- Mapk8ip1 (mitogen-activated protein kinase 8 interacting protein 1)
- Mcpt1l1 (mast cell protease 1-like 1)
- Mrpl50 (mitochondrial ribosomal protein L50)
- Mylk2 (myosin light chain kinase 2)
- Nefh (neurofilament heavy chain)
- Nek9 (NIMA-related kinase 9)
- Neurod1 (neuronal differentiation 1)
- Npy (neuropeptide Y)
- Or10al7 (olfactory receptor family 10 subfamily AL member 7)
- Oxr1 (oxidation resistance 1)
- P2rx2 (purinergic receptor P2X 2)
- Plcg1 (phospholipase C, gamma 1)
- Pnck (pregnancy up-regulated nonubiquitous CaM kinase)
- Pnlip (pancreatic lipase)
- Prlr (prolactin receptor)
- Psme4 (proteasome activator subunit 4)
- Purb (purine rich element binding protein B)
- Rph3al (rabphilin 3A-like (without C2 domains))
- Rprd2 (regulation of nuclear pre-mRNA domain containing 2)
- Sds (serine dehydratase)
- Sftpb (surfactant protein B)
- Slc5a6 (solute carrier family 5 member 6)
- Slc6a8 (solute carrier family 6 member 8)
- Sncb (synuclein, beta)
- Snn (stannin)
- Socs7 (suppressor of cytokine signaling 7)
- Sprr1a (small proline-rich protein 1A)
- Sult2a1 (sulfotransferase family 2A member 1)
- Sycn (syncollin)
- Tpbpa (trophoblast specific protein alpha)
- Tpo (thyroid peroxidase)
- Trhr (thyrotropin releasing hormone receptor)
- Trip10 (thyroid hormone receptor interactor 10)
- Trpc1 (transient receptor potential cation channel, subfamily C, member 1)
- Tshr (thyroid stimulating hormone receptor)
- Ugt2b (UDP glycosyltransferase 2 family, polypeptide B)
- Vps33a (VPS33A core subunit of CORVET and HOPS complexes)

Genes annotated directly: confidence 2, Array | confidence 1, BodyMap; MIT (50):
Aldh1a1, Alpl, Aopep, Arpc5l, Bicd2, C1qb, Chkb, Cript, Cyp27a1, Dut, Efemp1, Eloc, Ephx2, Flot2, Fmc1, Gde1, Gnpat, Gosr1, Gps1, Gsta4, Hmbs, Hmgcl, Homer1, Igf1, Ilkap,
Mgst1, Mrpl40, Mrpl45, Mrps31, Naa20, Ndufaf3, Nphp1, Pla2g5, Pnpo, Por, Ppm1b, Psma3, Qdpr, Rchy1, Rnf130, Rsad2, Sord, Ssb, Ssbp1, Tjp1, Tom1l2, Tst, Ttr, Uqcc4, Washc3

Genes annotated directly: confidence 1, Array; BodyMap (4):
- Alb (albumin)
- Pnoc (prepronociceptin)
- Thrsp (thyroid hormone responsive)
- Scd (stearoyl-CoA desaturase)

Genes annotated directly: confidence 1, Array | confidence 2, BodyMap; MIT (31):
Ormdl3 Egfl7 Phldb1 Tmod1 Plpp3 Adk Pdhx Cd36 Mrpl11 Dcaf11 Dnaja3 Akap1 Esrra Phb1 Schip1 Ehd4 Penk Guk1 Slc12a7 Tns1 Dhrs7c Cyb5b Acot2 Sdhaf2 Hk1
Nptn Bcat2 Mapkapk2 Gstm2 Mrpl58 Ldhd

Genes annotated directly: confidence 1, Array | confidence 0, BodyMap (6):
- Ucp1 (uncoupling protein 1)
- LOC100360507
- Chrna7 (cholinergic receptor nicotinic alpha 7 subunit)
- Serpina1 (serpin family A member 1)
- Myh3 (myosin heavy chain 3)
- Calb1 (calbindin 1)

Genes annotated directly: confidence 1, Array | confidence 0, MIT (19):
Ptgir Snap25 F10 Gfap Srd5a1 Slc2a5 Ces1c Fcgr2a Pfkfb1 Cplx1 Cacna1d F1LME6_RAT Cdh22 Crygd Krt10 Cngb1 Itgb7 Chst10 Ocln

Genes annotated directly: confidence 2, Array; MIT | confidence 3, BodyMap (12):
- Acadm (acyl-CoA dehydrogenase medium chain)
- Acadvl (acyl-CoA dehydrogenase, very long chain)
- Acat1 (acetyl-CoA acetyltransferase 1)
- Casq2 (calsequestrin 2)
- Ccng1 (cyclin G1)
- Cs (citrate synthase)
- Csrp3 (cysteine and glycine rich protein 3)
- Itm2b (integral membrane protein 2B)
- Prdx2 (peroxiredoxin 2)
- Prkar1a (protein kinase cAMP-dependent type I regulatory subunit alpha)
- Smpx (small muscle protein, X-linked)
- Vdac1 (voltage-dependent anion channel 1)

Genes annotated directly: confidence 0, Array; BodyMap (11):
- Gabrb2 (gamma-aminobutyric acid type A receptor subunit beta 2)
- Cyp4a8 (cytochrome P450, family 4, subfamily a, polypeptide 8)
- Ahsg (alpha-2-HS-glycoprotein)
- Cryba1 (crystallin, beta A1)
- Grik2 (glutamate ionotropic receptor kainate type subunit 2)
- Agt (angiotensinogen)
- Hsd3b5 (hydroxy-delta-5-steroid dehydrogenase, 3 beta- and steroid delta-isomerase 5)
- Ambp (alpha-1-microglobulin/bikunin precursor)
- Kcnj13 (potassium inwardly-rectifying channel, subfamily J, member 13)
- Arr3 (arrestin 3)
- Clcn5 (Cl-/H+ antiporter 5)

Genes annotated directly: confidence 2, BodyMap | confidence 0, MIT (10):
- Birc6 (baculoviral IAP repeat-containing 6)
- Dmxl1 (Dmx-like 1)
- ENSRNOP00000041966
- H3f3c (H3 histone, family 3C)
- H4f16 (H4 histone 16)
- LOC100361180 (40S ribosomal protein S17-like)
- Mfn2 (mitofusin 2)
- Rps26l6 (ribosomal protein S26 like 6)
- Sdr9c7 (short chain dehydrogenase/reductase family 9C, member 7)
- Sln (sarcolipin)

Genes annotated directly: confidence 0, Array; MIT | confidence 1, BodyMap (12):
Cadps, Dgkh, Egfr, Erbb4, Kcna2, Kcna4, Myl1, Myl11, Rictor, Smim13, Sp4, Tmtc3

Genes annotated directly: confidence 1, Array; MIT | confidence 0, BodyMap (38):
- Chka (choline kinase alpha)
- Ptgs1 (prostaglandin-endoperoxide synthase 1)
- Pex6 (peroxisomal biogenesis factor 6)
- Rtn1 (reticulon 1)
- Bmyc (brain expressed myelocytomatosis oncogene)
- Ralgds (ral guanine nucleotide dissociation stimulator)
- C8h15orf61 (similar to human chromosome 15 open reading frame 61)
- Itgae (integrin subunit alpha E)
- Gse1 (Gse1 coiled-coil protein)
- Ptk2b (protein tyrosine kinase 2 beta)
- Rara (retinoic acid receptor, alpha)
- Ift25 (intraflagellar transport 25)
- Mfsd6 (major facilitator superfamily domain containing 6)
- Ppp1r16b (protein phosphatase 1, regulatory subunit 16B)
- Ppard (peroxisome proliferator-activated receptor delta)
- Adgrl1 (adhesion G protein-coupled receptor L1)
- Slc22a3 (solute carrier family 22 member 3)
- Vamp2 (vesicle-associated membrane protein 2)
- Mlst8 (MTOR associated protein MLST8)
- Zfp423 (zinc finger protein 423)
- Nme6 (NME/NM23 nucleoside diphosphate kinase 6)
- Crem (cAMP responsive element modulator)
- Ntf3 (neurotrophin 3)
- Ppp1r1a (protein phosphatase 1, regulatory (inhibitor) subunit 1A)
- Tnfsf13 (TNF superfamily member 13)
- Casz1 (castor zinc finger 1)
- Igf2 (insulin-like growth factor 2)
- Pth1r (parathyroid hormone 1 receptor)
- Deaf1 (DEAF1 transcription factor)
- Kcna5 (potassium voltage-gated channel subfamily A member 5)
- Amhr2 (anti-Mullerian hormone receptor type 2)
- Il6r (interleukin 6 receptor)
- Fance (FA complementation group E)
- Ache (acetylcholinesterase)
- Coxfa4l2 (cytochrome c oxidase hypoxia associated subunit FA4L2)
- KACB_RAT
- Slc25a14 (solute carrier family 25 member 14)
- Cyp2d4 (cytochrome P450, family 2, subfamily d, polypeptide 4)

Genes annotated directly: confidence 1, Array | confidence 0, BodyMap; MIT (11):
Rbp4, Aldob, Glmn, Ppp2r2b, Gnrh1, Tnfrsf21, Slc1a3, Prkcb, Grip2, Acvr2b, Mios

Genes annotated directly: confidence 1, Array; MIT (5):
Atp2b2, C7h22orf23, Cd52, Paxx, Ugt1a1

Genes annotated directly: confidence 3, Array; BodyMap | confidence 4, MIT (4):
mt-Nd2, Tnnt2, mt-Cytb, mt-Nd1

Genes annotated directly: confidence 3, Array (6):
- Aldoa (aldolase, fructose-bisphosphate A)
- Cox7b (cytochrome c oxidase subunit 7B)
- Hbb-b1 (hemoglobin, beta adult major chain)
- Hspe1 (heat shock protein family E (Hsp10) member 1)
- Idh3g (isocitrate dehydrogenase (NAD(+)) 3 non-catalytic subunit gamma)
- Mtch2 (mitochondrial carrier 2)
